# Spherocytosis MP:0002812

Organism: Mus musculus
Source: Enrichr library MGI Mammalian Phenotype Level 4 2024
Set type: genes associated with a phenotype
Resource: http://www.informatics.jax.org/

Genes (14):
Ank1, Prdx2, Spta1, Bnip3l, Add2, Dmtn, Hbb, Add1, Slc20a1, Slc4a1, Trf, Sptb, Epb42, Epb41
